GO term: dGTP binding
Species: Homo sapiens
Database: Gene Ontology annotations
Description: Binding to dGTP, deoxyguanosine triphosphate.
Identifier: GO:0032567
Parent terms: is a guanyl deoxyribonucleotide binding; is a anion binding
Aspect: molecular function
Evidence codes: IDA direct assay

Genes annotated directly (1):
- SAMHD1 (SAM and HD domain containing deoxynucleoside triphosphate triphosphohydrolase 1): enables, IDA PMID:24141705
